acylcarnitine hydrolase activity
Pseudomonas aeruginosa PAO1, Gene Ontology annotations

Catalysis of the reaction: O-acylcarnitine + H2O = a fatty acid + L-carnitine.

Identifier: GO:0047619
Parent terms: is a carboxylic ester hydrolase activity
Aspect: molecular function
Evidence codes: IDA direct assay

Genes annotated directly (1):
- PA5384 (lipolytic protein): enables, IDA PMID:23524670
